pterygium
Rattus norvegicus, Rat Genome Database disease ontology annotations

A corneal disease that is characterized by a triangular tissue growth located in cornea of the eye that is the result of collagen degeneration and fibrovascular proliferation.

Identifier: DOID:0002116
Synonyms: pterygiums; surfer's eye
Parent terms: is a corneal disease
Child terms with annotated genes: Rubinstein Taybi like Syndrome (3)
Evidence codes: IEP expression pattern; ISO sequence orthology

Genes annotated directly (18):
- Bcl2l2 (Bcl2-like 2): IEP PMID:27415790
- Braf (B-Raf proto-oncogene, serine/threonine kinase): ISO from ClinVar PMID:17551924
- Cat (catalase): ISO PMID:18987486
- Col7a1 (collagen type VII alpha 1 chain): ISO from ClinVar PMID:25741868
- Efnb1 (ephrin B1): ISO from ClinVar
- Eln (elastin): ISO PMID:11021831
- Fgf2 (fibroblast growth factor 2): ISO PMID:20198298
- Gstm1 (glutathione S-transferase mu 1): onset, ISO PMID:15273656
- Kdr (kinase insert domain receptor): ISO PMID:15885787 | disease progression, ISO PMID:23376569
- Mir122 (microRNA 122): IEP PMID:27415790
- Mmp2 (matrix metallopeptidase 2): disease progression, ISO PMID:19420332
- Mmp9 (matrix metallopeptidase 9): disease progression, ISO PMID:19420332
- Ogg1 (8-oxoguanine DNA glycosylase): susceptibility, ISO PMID:14716324
- Pecam1 (platelet and endothelial cell adhesion molecule 1): ISO PMID:21892527
- Ptpn11 (protein tyrosine phosphatase, non-receptor type 11): ISO from ClinVar PMID:11992261
- Tp53 (tumor protein p53): ISO PMID:19065760
- Vegfa (vascular endothelial growth factor A): ISO PMID:15885787
- Vegfc (vascular endothelial growth factor C): ISO PMID:22801834

Further genes annotated to more specific terms (3):
Kmt2d, Kmt2a, Asxl1
